programmed necrotic cell death
Macaca mulatta, Gene Ontology annotations

A necrotic cell death process that results from the activation of endogenous cellular processes, such as signaling involving death domain receptors or Toll-like receptors.

Identifier: GO:0097300
Synonyms: programmed cell death by necrosis
Parent terms: is a programmed cell death
Child terms with annotated genes: necroptotic process (16); regulation of mitochondrial membrane permeability involved in programmed necrotic cell death (2)
Aspect: biological process
Evidence codes: IEA electronic annotation

Genes annotated directly (2):
- RIPK1 (receptor interacting serine/threonine kinase 1): involved in, IEA
- NINJ1 (ninjurin 1): involved in, IEA

Further genes annotated to more specific terms (17):
ADCY4 ALKBH7 BIRC2 CYLD FADD FAS FASLG IPMK ITPK1 MLKL PGAM5 PPIF RIPK3 TLR3 TNF TRPM7 ZBP1
